Organism: Rattus norvegicus
Source: miEAA, miRBase Chromosomes precursor

microRNAs (20):
- rno-mir-760
- rno-mir-1956
- rno-mir-92b
- rno-mir-186
- rno-mir-2985
- rno-mir-582
- rno-mir-16
- rno-mir-9a-2
- rno-mir-6314
- rno-mir-9a-1
- rno-mir-137
- rno-mir-449c
- rno-mir-551b
- rno-mir-3541
- rno-mir-124-2
- rno-mir-190b
- rno-mir-9b-2
- rno-mir-449a
- rno-mir-15b
- rno-mir-9b-1

microRNA set: Chromosome 2
